microRNA set: negative regulation of fusion of virus membrane with host plasma membrane (GO:1903914)
Species: Homo sapiens
Database: miEAA, GO Annotations indirect mature

microRNAs (1):
hsa-miR-26b-5p
